Disease: Digitotalar Dysmorphism
Species: Homo sapiens
Database: DisGeNET, all sources
UMLS: C1852085
Class: Disease or Syndrome

Score 0.3 or more (6):
MYBPC1, MYH3, TNNI2, TNNT3, TPM2, NALCN
